PLEKHM1
Homo sapiens, Harmonizome dataset Pathway Commons Protein-Protein Interactions

pleckstrin homology domain containing, family M (with RUN domain) member 1. The protein encoded by this gene is essential for bone resorption, and may play a critical role in vesicular transport in the osteoclast. Mutations in this gene are associated with autosomal recessive osteopetrosis type 6 (OPTB6). Alternatively spliced transcript variants have been found for this gene. [provided by RefSeq, Sep 2009] (NCBI Entrez Gene Database, 9842)

Link: http://www.ncbi.nlm.nih.gov/gene/9842
Set type: interacting protein
Association: protein-protein associations from low-throughput or high-throughput protein-protein interaction data
Measurement: association by data aggregation

Genes (10):
- EIF2S2 (eukaryotic translation initiation factor 2 subunit beta)
- SERPINB9 (serpin family B member 9)
- MOB4 (MOB family member 4, phocein)
- UBC (ubiquitin C)
- PAFAH1B3 (platelet activating factor acetylhydrolase 1b catalytic subunit 3)
- MAPK6 (mitogen-activated protein kinase 6)
- BID (BH3 interacting domain death agonist)
- GADD45G (growth arrest and DNA damage inducible gamma)
- MUC2 (mucin 2, oligomeric mucus/gel-forming)
- SMPD3 (sphingomyelin phosphodiesterase 3)
